Organism: Xenopus tropicalis
Source: Alliance of Genome Resources disease annotations
Evidence codes: IEA electronic annotation

Associated genes (1):
- slc2a2 (solute carrier family 2 member 2): implicated via orthology, IEA based on SLC2A2 (Hsa)

Disease: Fanconi-Bickel syndrome
A glucose metabolism disease characterized by hepatorenal glycogen accumulation, proximal renal tubular dysfunction, and impaired utilization of glucose and galactose that has material basis in homozygous or compound heterozygous mutations in the SLC2A2 gene on chromosome 3q26.2.
Identifier: DOID:0070562
Synonyms: FBS; glycogenosis, Fanconi type
Parent terms: is a autosomal recessive disease; is a glucose metabolism disease
